Kif1c
Mus musculus, miEAA, NPInter mature

microRNAs (10):
mmu-miR-141-3p, mmu-miR-188-3p, mmu-miR-1b-5p, mmu-miR-200a-3p, mmu-miR-294-3p, mmu-miR-3072-3p, mmu-miR-362-3p, mmu-miR-500-3p, mmu-miR-501-3p, mmu-miR-505-3p
